microRNA set: NONHSAG016424
Species: Homo sapiens
Database: miEAA, NPInter mature

microRNAs (4):
- hsa-miR-200b-5p
- hsa-miR-200c-3p
- hsa-miR-429
- hsa-miR-494-3p
